Organism: Rattus norvegicus
Source: Gene Ontology annotations
Aspect: molecular function
Evidence codes: IBA biological aspect of ancestor; IDA direct assay; IEA electronic annotation; IMP mutant phenotype; ISO sequence orthology

Genes annotated directly (3):
- Cnr1: enables, IMP PMID:2165569; IEA; ISO
- Cnr2: enables, IDA PMID:10688601; IEA; IBA; ISO
- Gpr55: enables, IBA; ISO

GO term: cannabinoid receptor activity
Combining with a cannabinoid to initiate a change in cell activity. Cannabinoids are a class of diverse chemical compounds that include the endocannabinoids and the phytocannabinoids.
Identifier: GO:0004949
Synonyms: cannaboid receptor
Parent terms: is a G protein-coupled receptor activity
